Organism: Homo sapiens
Source: Enrichr library BioPlex 2017
Set type: proteins that physically interact with the named protein or belong to its complex
Resource: http://bioplex.hms.harvard.edu/

Genes (21):
CAV1, CHPT1, CORO2A, DAD1, GK, GPHRA, LNPK, LPCAT3, MBOAT7, MCU, MT-CO1, MTX3, PXMP2, RAB3B, SLC25A23, SLC25A46, SMAP2, TMEM11, TSPO, TVP23C, ZNF703

Gene list: SLC5A8
